# cell-cell adhesion involved in gastrulation

Organism: Homo sapiens
Source: miEAA, miRPathDB GO Biological process mature

microRNAs (6):
- hsa-let-7f-2-3p
- hsa-miR-135a-5p
- hsa-miR-135b-5p
- hsa-miR-199a-5p
- hsa-miR-663a
- hsa-miR-98-3p
